# MP_DECREASED_INTERLEUKIN_12B_SECRETION

Organism: Mus musculus
Source: MSigDB 2026.2.Mm, Mammalian Phenotype Ontology

reduction in the production or release of the p40 cytokine subunit that is a component of both interleukin-12 and interleukin-23

Members (21):
- 1700016L21Rik (RIKEN cDNA 1700016L21 gene)
- AW112010 (expressed sequence AW112010)
- Card9 (caspase recruitment domain family, member 9)
- Ccl2 (C-C motif chemokine ligand 2)
- Clec4n (C-type lectin domain family 4, member n)
- Fcer1g (Fc receptor, IgE, high affinity I, gamma polypeptide)
- Ifngr1 (interferon gamma receptor 1)
- Ikbkg (inhibitor of kappaB kinase gamma)
- Irak4 (interleukin-1 receptor-associated kinase 4)
- Lgmn (legumain)
- Mavs (mitochondrial antiviral signaling protein)
- Myd88 (myeloid differentiation primary response gene 88)
- Slc15a4 (solute carrier family 15, member 4)
- Ticam1 (TIR domain containing adaptor molecule 1)
- Tirap (toll-interleukin 1 receptor (TIR) domain-containing adaptor protein)
- Tlr2 (toll-like receptor 2)
- Tlr5 (toll-like receptor 5)
- Tlr7 (toll-like receptor 7)
- Tlr9 (toll-like receptor 9)
- Tnip1 (TNFAIP3 interacting protein 1)
- Unc93b1 (unc-93 homolog B1, TLR signaling regulator)

Exact source: MP:0008670
